# SAR156497

Organism: Homo sapiens
Source: Probes & Drugs

Targets (4):
- AURKC (aurora kinase C): biochemical pActivity 7.78
- CYP3A4 (cytochrome P450 family 3 subfamily A member 4): biochemical pActivity 6.0
- AURKA (aurora kinase A): biochemical pActivity 8.17; cellular pActivity 6.97
- AURKB (aurora kinase B): biochemical pActivity 8.24; cellular pActivity 7.57
